protein insertion into mitochondrial outer membrane
Rattus norvegicus, Gene Ontology annotations

The process comprising the insertion of proteins from outside the organelle into the mitochondrial outer membrane, mediated by large outer membrane translocase complexes.

Identifier: GO:0045040
Synonyms: mitochondrial outer membrane protein import; protein import into mitochondrial outer membrane; protein transport into mitochondrial outer membrane
Parent terms: is a outer mitochondrial membrane organization; is a protein insertion into mitochondrial membrane
Child terms with annotated genes: alpha helical protein insertion into mitochondrial outer membrane (3)
Aspect: biological process
Evidence codes: IBA biological aspect of ancestor; IEA electronic annotation; ISO sequence orthology

Genes annotated directly (5):
- Bid (BH3 interacting domain death agonist): acts upstream of or within, ISO
- Mtch1 (mitochondrial carrier 1): involved in, ISO
- Mtch2 (mitochondrial carrier 2): involved in, IEA; ISO
- Mtx1 (Metaxin 1): involved in, IBA
- Samm50 (SAMM50 sorting and assembly machinery component): involved in, IBA

Further genes annotated to more specific terms (1):
Tomm70
